Organism: Xenopus laevis
Source: Gene Ontology annotations
Aspect: biological process
Evidence codes: IEA electronic annotation

Genes annotated directly: acts upstream of or within, IEA (4):
acly.S, cs.L, cs.S, acly.L

GO term: citrate metabolic process
The chemical reactions and pathways involving citrate, 2-hydroxy-1,2,3-propanetricarboxylate. Citrate is widely distributed in nature and is an important intermediate in the TCA cycle and the glyoxylate cycle.
Identifier: GO:0006101
Synonyms: citrate metabolism
Parent terms: is a tricarboxylic acid metabolic process
